# GO0060676 ureteric bud formation

Organism: Mus musculus
Source: miEAA, miRWalk GO mature

microRNAs (1):
- mmu-miR-19b-3p
